microRNA: gga-miR-6632-5p
Species: Gallus gallus
Database: miRDB v6.0
Method: targets predicted by MirTarget, scored from 50 to 100; a score above 80 is most likely real

Predicted targets, score 80 to 90 (51):
AADAT ABL2 C12orf75 C1GALT1 CALN1 CCNT2 CENPQ CNTNAP5 CRABP1 DCLK1 DNAJB9 DPH6 ETV6 FAM161B FBXL7 FGF7 FRMD5 FRS2 GLI3 HPS5 HSPA13 IFITM5 KBTBD11 KCNA6 LMO4
LOC427973 LYPD1 MSI2 NPR3 NR6A1 PAPD5 PBLD PDGFRA PDPK1 PEX5L PFDN4 PIM3 PKIB PPM1E SH3BGRL3 SLC38A2 TFAP2B TINAG TMEM8B TRAPPC8 UBE3C VAPB WDSUB1 ZNF148 ZNF384
ZNF628

Predicted targets, score 90 to 100 (34):
- NT5DC1 (5'-nucleotidase domain containing 1)
- TMEM41B (transmembrane protein 41B)
- GXYLT1 (glucoside xylosyltransferase 1)
- NFATC1 (nuclear factor of activated T-cells 1)
- PHF6 (PHD finger protein 6)
- PPME1 (protein phosphatase methylesterase 1)
- IGFBP5 (insulin like growth factor binding protein 5)
- TNFSF10 (tumor necrosis factor superfamily member 10)
- RBM18 (RNA binding motif protein 18)
- ADAMTS20 (ADAM metallopeptidase with thrombospondin type 1 motif 20)
- EHMT1 (euchromatic histone lysine methyltransferase 1)
- TASOR2 (transcription activation suppressor family member 2)
- LARP1 (La ribonucleoprotein domain family member 1)
- DIP2B (disco interacting protein 2 homolog B)
- JAZF1 (JAZF zinc finger 1)
- IPMK (inositol polyphosphate multikinase)
- CMTM3 (CKLF like MARVEL transmembrane domain containing 3)
- COLQ (collagen like tail subunit of asymmetric acetylcholinesterase)
- FAR1 (fatty acyl-CoA reductase 1)
- STRN3 (striatin 3)
- SCAMP4 (secretory carrier membrane protein 4)
- TMEM121 (transmembrane protein 121)
- ADD3 (adducin 3 (gamma))
- DTNB (dystrobrevin beta)
- ITM2B (integral membrane protein 2B)
- ACTBL2 (actin, beta-like 2)
- TEX2L (testis expressed 2)
- RBM24 (RNA binding motif protein 24)
- NFATC2 (nuclear factor of activated T-cells 2)
- ATP10A (ATPase phospholipid transporting 10A (putative))
- RALB (RAS like proto-oncogene B)
- LARP4 (La ribonucleoprotein domain family member 4)
- SLC45A4 (solute carrier family 45 member 4)
- CCPG1 (cell cycle progression 1)

Transcript models since retired from RefSeq, score 80 or more (49):
XM_003643977, XM_004947259, XM_015279441, XM_015279446, XM_015281398, XM_015281556, XM_015281557, XM_015281561, XM_015281819, XM_015283874, XM_015283877, XM_015283878, XM_015283879, XM_015283887, XM_015283889, XM_015284470, XM_015284514, XM_015284550, XM_015284551, XM_015284831, XM_015285229, XM_015285235, XM_015285237, XM_015285818, XM_015286360,
XM_015287980, XM_015289967, XM_015290240, XM_015290375, XM_015291885, XM_015294439, XM_015294440, XM_015296167, XM_015296168, XM_015296170, XM_015296171, XM_015296172, XM_015296173, XM_015296176, XM_015296177, XM_015296178, XM_015296180, XM_015296182, XM_015296183, XM_015296185, XM_415707, XM_419232, XM_419832, XM_424482
